utilization of nitrogen source: decreased rate (proline)
Saccharomyces cerevisiae S288C, Saccharomyces Genome Database phenotype annotations

Parent terms: is a utilization of nitrogen source: decreased rate

Genes whose perturbation gives this phenotype (390):
- AAT1: null, systematic mutation set PMID:24721214
- ABF2: null, systematic mutation set PMID:24721214
- ABM1: null, systematic mutation set PMID:24721214
- AEP3 (Aep3p): null, systematic mutation set PMID:24721214
- AFG3: null, systematic mutation set PMID:24721214
- AHC1: null, systematic mutation set PMID:24721214
- AIM10: null, systematic mutation set PMID:24721214
- AIM22: null, systematic mutation set PMID:24721214
- AIM4: null, systematic mutation set PMID:24721214
- AMK1: null, systematic mutation set PMID:24721214
- ANY1: null, systematic mutation set PMID:24721214
- AQY3: null, systematic mutation set PMID:24721214
- ART10: null, systematic mutation set PMID:24721214
- ASF2: null, systematic mutation set PMID:24721214
- ATG15: null, systematic mutation set PMID:24721214
- ATG23: null, systematic mutation set PMID:24721214
- ATP1: null, systematic mutation set PMID:24721214
- ATP12: null, systematic mutation set PMID:24721214
- ATP17: null, systematic mutation set PMID:24721214
- ATP22: null, systematic mutation set PMID:24721214
- ATP23: null, systematic mutation set PMID:24721214
- ATP25: null, systematic mutation set PMID:24721214
- ATP7: null, systematic mutation set PMID:24721214
- ATS1: null, systematic mutation set PMID:24721214
- ATX2: null, systematic mutation set PMID:24721214
- BCS1: null, systematic mutation set PMID:24721214
- BTT1: null, systematic mutation set PMID:24721214
- BUD32: null, systematic mutation set PMID:24721214
- CAF130: null, systematic mutation set PMID:24721214
- CAT5 (putative monooxygenase CAT5): null, systematic mutation set PMID:24721214
- CBP1: null, systematic mutation set PMID:24721214
- CBP2: null, systematic mutation set PMID:24721214
- CBP4: null, systematic mutation set PMID:24721214
- CBP6: null, systematic mutation set PMID:24721214
- CBR1 (cytochrome-b5 reductase): null, systematic mutation set PMID:24721214
- CBS1: null, systematic mutation set PMID:24721214
- CBT1: null, systematic mutation set PMID:24721214
- CCM1 (Ccm1p): null, systematic mutation set PMID:24721214
- CCW12: null, systematic mutation set PMID:24721214
- CDC26: null, systematic mutation set PMID:24721214
- CDC73: null, systematic mutation set PMID:24721214
- CKA1: null, systematic mutation set PMID:24721214
- CLA4: null, systematic mutation set PMID:24721214
- CLN2: null, systematic mutation set PMID:24721214
- COA2: null, systematic mutation set PMID:24721214
- COA3 (Coa3p): null, systematic mutation set PMID:24721214
- COA4: null, systematic mutation set PMID:24721214
- COQ1 (trans-hexaprenyltranstransferase): null, systematic mutation set PMID:24721214
- COQ10: null, systematic mutation set PMID:24721214
- COQ2: null, systematic mutation set PMID:24721214
- COQ3: null, systematic mutation set PMID:24721214
- COQ4: null, systematic mutation set PMID:24721214
- COQ5: null, systematic mutation set PMID:24721214
- COQ6: null, systematic mutation set PMID:24721214
- COQ8: null, systematic mutation set PMID:24721214
- COQ9: null, systematic mutation set PMID:24721214
- COR1: null, systematic mutation set PMID:24721214
- COX11: null, systematic mutation set PMID:24721214
- COX12: null, systematic mutation set PMID:24721214
- COX13: null, systematic mutation set PMID:24721214
- COX18: null, systematic mutation set PMID:24721214
- COX19: null, systematic mutation set PMID:24721214
- COX20: null, systematic mutation set PMID:24721214
- COX5A: null, systematic mutation set PMID:24721214
- COX7: null, systematic mutation set PMID:24721214
- COX9: null, systematic mutation set PMID:24721214
- CPR5: null, systematic mutation set PMID:24721214
- CSE2: null, systematic mutation set PMID:24721214
- CTK1: null, systematic mutation set PMID:24721214
- CTR1: null, systematic mutation set PMID:24721214
- CUB1: null, systematic mutation set PMID:24721214
- CYC1 (cytochrome c isoform 1): null, systematic mutation set PMID:24721214
- CYC2: null, systematic mutation set PMID:24721214
- CYC3: null, systematic mutation set PMID:24721214
- CYT1 (ubiquinol--cytochrome-c reductase catalytic subunit CYT1): null, systematic mutation set PMID:24721214
- CYT2 (cytochrome c1 heme lyase CYT2): null, systematic mutation set PMID:24721214
- DAK1: null, systematic mutation set PMID:24721214
- DAL5: null, systematic mutation set PMID:24721214
- DCS1: null, systematic mutation set PMID:24721214
- DEG1: null, systematic mutation set PMID:24721214
- DEP1: null, systematic mutation set PMID:24721214
- DHH1: null, systematic mutation set PMID:24721214
- DIA4: null, systematic mutation set PMID:24721214
- DID4: null, systematic mutation set PMID:24721214
- DIP5: null, systematic mutation set PMID:24721214
- DMO1: null, systematic mutation set PMID:24721214
- DOA4: null, systematic mutation set PMID:24721214
- EAF7: null, systematic mutation set PMID:24721214
- EDC3 (Edc3p): null, systematic mutation set PMID:24721214
- EGD2: null, systematic mutation set PMID:24721214
- ELP4: null, systematic mutation set PMID:24721214
- ELP6: null, systematic mutation set PMID:24721214
- EMI1: null, systematic mutation set PMID:24721214
- ERG3: null, systematic mutation set PMID:24721214
- ETR1: null, systematic mutation set PMID:24721214
- FAR10: null, systematic mutation set PMID:24721214
- FCY22: null, systematic mutation set PMID:24721214
- FMP25: null, systematic mutation set PMID:24721214
- FMP32 (Fmp32p): null, systematic mutation set PMID:24721214
- FOX2: null, systematic mutation set PMID:24721214
- FRK1: null, systematic mutation set PMID:24721214
- FTR1: null, systematic mutation set PMID:24721214
- FUM1 (fumarase FUM1): null, systematic mutation set PMID:24721214
- FZO1: null, systematic mutation set PMID:24721214
- GCG1: null, systematic mutation set PMID:24721214
- GDH2: null, systematic mutation set PMID:24721214
- GEP3: null, systematic mutation set PMID:24721214
- GEP4: null, systematic mutation set PMID:24721214
- GIC2: null, systematic mutation set PMID:24721214
- GLN3: null, systematic mutation set PMID:24721214
- GMH1 (Gmh1p): null, systematic mutation set PMID:24721214
- GON7: null, systematic mutation set PMID:24721214
- GPD2: null, systematic mutation set PMID:24721214
- GRR1 (SCF ubiquitin ligase complex subunit GRR1): null, systematic mutation set PMID:24721214
- HAP3: null, systematic mutation set PMID:24721214
- HAP4 (transcription factor HAP4): null, systematic mutation set PMID:24721214
- HAP5: null, systematic mutation set PMID:24721214
- HER2: null, systematic mutation set PMID:24721214
- HTD2: null, systematic mutation set PMID:24721214
- HUR1: null, systematic mutation set PMID:24721214
- HVG1: null, systematic mutation set PMID:24721214
- IDH1: null, systematic mutation set PMID:24721214
- IFM1: null, systematic mutation set PMID:24721214
- IMG1: null, systematic mutation set PMID:24721214
- IMG2: null, systematic mutation set PMID:24721214
- IMP1: null, systematic mutation set PMID:24721214
- IMP2: null, systematic mutation set PMID:24721214
- INO2: null, systematic mutation set PMID:24721214
- IRA2: null, systematic mutation set PMID:24721214
- ISU2: null, systematic mutation set PMID:24721214
- IZH2: null, systematic mutation set PMID:24721214
- KGD2: null, systematic mutation set PMID:24721214
- KRE6: null, systematic mutation set PMID:24721214
- LHS1: null, systematic mutation set PMID:24721214
- LOH1: null, systematic mutation set PMID:24721214
- LYS14: null, systematic mutation set PMID:24721214
- MAC1: null, systematic mutation set PMID:24721214
- MAD1: null, systematic mutation set PMID:24721214
- MAL32: null, systematic mutation set PMID:24721214
- MAP1: null, systematic mutation set PMID:24721214
- MCT1: null, systematic mutation set PMID:24721214
- MDL2: null, systematic mutation set PMID:24721214
- MDM20: null, systematic mutation set PMID:24721214
- MDM35: null, systematic mutation set PMID:24721214
- MDM38: null, systematic mutation set PMID:24721214
- MET16: null, systematic mutation set PMID:24721214
- MET18: null, systematic mutation set PMID:24721214
- MET28: null, systematic mutation set PMID:24721214
- MFM1: null, systematic mutation set PMID:24721214
- MGM1: null, systematic mutation set PMID:24721214
- MGM101: null, systematic mutation set PMID:24721214
- MHR1: null, systematic mutation set PMID:24721214
- MIN4: null, systematic mutation set PMID:24721214
- MIP1: null, systematic mutation set PMID:24721214
- MIR1: null, systematic mutation set PMID:24721214
- MLF3: null, systematic mutation set PMID:24721214
- MLH2: null, systematic mutation set PMID:24721214
- MLS1 (malate synthase MLS1): null, systematic mutation set PMID:24721214
- MNE1: null, systematic mutation set PMID:24721214
- MRH4: null, systematic mutation set PMID:24721214
- MRM1 (Mrm1p): null, systematic mutation set PMID:24721214
- MRP1: null, systematic mutation set PMID:24721214
- MRP10: null, systematic mutation set PMID:24721214
- MRP17: null, systematic mutation set PMID:24721214
- MRP20: null, systematic mutation set PMID:24721214
- MRP21 (mitochondrial 37S ribosomal protein bS21m MRP21): null, systematic mutation set PMID:24721214
- MRP49: null, systematic mutation set PMID:24721214
- MRP7: null, systematic mutation set PMID:24721214
- MRPL1: null, systematic mutation set PMID:24721214
- MRPL10: null, systematic mutation set PMID:24721214
- MRPL15: null, systematic mutation set PMID:24721214
- MRPL16: null, systematic mutation set PMID:24721214
- MRPL17: null, systematic mutation set PMID:24721214
- MRPL20: null, systematic mutation set PMID:24721214
- MRPL22 (mitochondrial 54S ribosomal protein uL22m MRPL22): null, systematic mutation set PMID:24721214
- MRPL23: null, systematic mutation set PMID:24721214
- MRPL27: null, systematic mutation set PMID:24721214
- MRPL32: null, systematic mutation set PMID:24721214
- MRPL35: null, systematic mutation set PMID:24721214
- MRPL37 (mitochondrial 54S ribosomal protein mL54 MRPL37): null, systematic mutation set PMID:24721214
- MRPL38: null, systematic mutation set PMID:24721214
- MRPL4: null, systematic mutation set PMID:24721214
- MRPL40: null, systematic mutation set PMID:24721214
- MRPL51: null, systematic mutation set PMID:24721214
- MRPL7: null, systematic mutation set PMID:24721214
- MRPL8: null, systematic mutation set PMID:24721214
- MRPL9: null, systematic mutation set PMID:24721214
- MRPS12: null, systematic mutation set PMID:24721214
- MRPS35: null, systematic mutation set PMID:24721214
- MRPS5: null, systematic mutation set PMID:24721214
- MRPS8: null, systematic mutation set PMID:24721214
- MRX14: null, systematic mutation set PMID:24721214
- MRX20: null, systematic mutation set PMID:24721214
- MSE1: null, systematic mutation set PMID:24721214
- MSH1: null, systematic mutation set PMID:24721214
- MSN4: null, systematic mutation set PMID:24721214
- MSS11: null, systematic mutation set PMID:24721214
- MSS18: null, systematic mutation set PMID:24721214
- MSS51: null, systematic mutation set PMID:24721214
- MST1: null, systematic mutation set PMID:24721214
- MSY1: null, systematic mutation set PMID:24721214
- MTF1: null, systematic mutation set PMID:24721214
- MTF2: null, systematic mutation set PMID:24721214
- MTG1: null, systematic mutation set PMID:24721214
- MTG2: null, systematic mutation set PMID:24721214
- MTM1: null, systematic mutation set PMID:24721214
- MZM1 (Mzm1p): null, systematic mutation set PMID:24721214
- NAM2 (leucine--tRNA ligase NAM2): null, systematic mutation set PMID:24721214
- NBP2: null, systematic mutation set PMID:24721214
- NCW2: null, systematic mutation set PMID:24721214
- NDI1: null, systematic mutation set PMID:24721214
- NGK1: null, systematic mutation set PMID:24721214
- NHX1: null, systematic mutation set PMID:24721214
- NUP120: null, systematic mutation set PMID:24721214
- OCT1: null, systematic mutation set PMID:24721214
- OPI1: null, systematic mutation set PMID:24721214
- OXA1: null, systematic mutation set PMID:24721214
- PCL7: null, systematic mutation set PMID:24721214
- PCP1: null, systematic mutation set PMID:24721214
- PEP5 (tethering complex subunit PEP5): null, systematic mutation set PMID:24721214
- PEP8 (retromer subunit PEP8): null, systematic mutation set PMID:24721214
- PET100: null, systematic mutation set PMID:24721214
- PET111: null, systematic mutation set PMID:24721214
- PET117: null, systematic mutation set PMID:24721214
- PET122: null, systematic mutation set PMID:24721214
- PET130 (Pet130p): null, systematic mutation set PMID:24721214
- PET309: null, systematic mutation set PMID:24721214
- PET494: null, systematic mutation set PMID:24721214
- PET54: null, systematic mutation set PMID:24721214
- PEX6: null, systematic mutation set PMID:24721214
- PHO23: null, systematic mutation set PMID:24721214
- PHO85: null, systematic mutation set PMID:24721214
- PLB1: null, systematic mutation set PMID:24721214
- PMR1: null, systematic mutation set PMID:24721214
- POR1 (porin POR1): null, systematic mutation set PMID:24721214
- PPA2: null, systematic mutation set PMID:24721214
- PPM1: null, systematic mutation set PMID:24721214
- PRS2: null, systematic mutation set PMID:24721214
- PRY3: null, systematic mutation set PMID:24721214
- PTH2: null, systematic mutation set PMID:24721214
- PUS5: null, systematic mutation set PMID:24721214
- PUS7: null, systematic mutation set PMID:24721214
- PUT1: null, systematic mutation set PMID:24721214
- PUT3: null, systematic mutation set PMID:24721214
- PUT7 (Put7p): null, systematic mutation set PMID:24721214
- PYP1: null, systematic mutation set PMID:24721214
- QCR2: null, systematic mutation set PMID:24721214
- QCR6: null, systematic mutation set PMID:24721214
- QCR7: null, systematic mutation set PMID:24721214
- QCR9: null, systematic mutation set PMID:24721214
- QRI5: null, systematic mutation set PMID:24721214
- RAD54: null, systematic mutation set PMID:24721214
- RCO1: null, systematic mutation set PMID:24721214
- REC104: null, systematic mutation set PMID:24721214
- REE1: null, systematic mutation set PMID:24721214
- RIM9: null, systematic mutation set PMID:24721214
- RIP1: null, systematic mutation set PMID:24721214
- RMD9: null, systematic mutation set PMID:24721214
- RPL15B: null, systematic mutation set PMID:24721214
- RPL31B: null, systematic mutation set PMID:24721214
- RPL40A (ubiquitin-60S ribosomal protein eL40 RPL40A fusion protein): null, systematic mutation set PMID:24721214
- RPN10 (proteasome regulatory particle base subunit RPN10): null, systematic mutation set PMID:24721214
- RPO41: null, systematic mutation set PMID:24721214
- RRF1: null, systematic mutation set PMID:24721214
- RRG1: null, systematic mutation set PMID:24721214
- RRG7: null, systematic mutation set PMID:24721214
- RRG8: null, systematic mutation set PMID:24721214
- RRG9: null, systematic mutation set PMID:24721214
- RRI1: null, systematic mutation set PMID:24721214
- RSC2: null, systematic mutation set PMID:24721214
- RSF2: null, systematic mutation set PMID:24721214
- RSM18: null, systematic mutation set PMID:24721214
- RSM23: null, systematic mutation set PMID:24721214
- RSM26: null, systematic mutation set PMID:24721214
- RSM27: null, systematic mutation set PMID:24721214
- RSM7: null, systematic mutation set PMID:24721214
- RTC6: null, systematic mutation set PMID:24721214
- RTG2: null, systematic mutation set PMID:24721214
- RTT101: null, systematic mutation set PMID:24721214
- RTT103 (Rtt103p): null, systematic mutation set PMID:24721214
- RXT2: null, systematic mutation set PMID:24721214
- SAM37: null, systematic mutation set PMID:24721214
- SAP155: null, systematic mutation set PMID:24721214
- SEC22: null, systematic mutation set PMID:24721214
- SEO1: null, systematic mutation set PMID:24721214
- SHY1: null, systematic mutation set PMID:24721214
- SIF2 (Sif2p): null, systematic mutation set PMID:24721214
- SIT4: null, systematic mutation set PMID:24721214
- SLS1: null, systematic mutation set PMID:24721214
- SNF8: null, systematic mutation set PMID:24721214
- SOK1 (Sok1p): null, systematic mutation set PMID:24721214
- SOV1: null, systematic mutation set PMID:24721214
- SPP1: null, systematic mutation set PMID:24721214
- SPT3: null, systematic mutation set PMID:24721214
- SPT4: null, systematic mutation set PMID:24721214
- SQS1: null, systematic mutation set PMID:24721214
- SRB2: null, systematic mutation set PMID:24721214
- SRN2: null, systematic mutation set PMID:24721214
- SSE1: null, systematic mutation set PMID:24721214
- STI1: null, systematic mutation set PMID:24721214
- STP22: null, systematic mutation set PMID:24721214
- SUV3: null, systematic mutation set PMID:24721214
- SWS2: null, systematic mutation set PMID:24721214
- TAG1: null, systematic mutation set PMID:24721214
- TAH1: null, systematic mutation set PMID:24721214
- TCD2: null, systematic mutation set PMID:24721214
- TCO89: null, systematic mutation set PMID:24721214
- TEA1: null, systematic mutation set PMID:24721214
- TEF4 (translation elongation factor EF1B gamma): null, systematic mutation set PMID:24721214
- TFB5 (TFIIH complex subunit TFB5): null, systematic mutation set PMID:24721214
- TKL1: null, systematic mutation set PMID:24721214
- TPK1: null, systematic mutation set PMID:24721214
- TPM2: null, systematic mutation set PMID:24721214
- TSA2: null, systematic mutation set PMID:24721214
- TUP1 (chromatin-silencing transcriptional regulator TUP1): null, systematic mutation set PMID:24721214
- TUS1: null, systematic mutation set PMID:24721214
- UBI4 (ubiquitin): null, systematic mutation set PMID:24721214
- UBP3 (mRNA-binding ubiquitin-specific protease UBP3): null, systematic mutation set PMID:24721214
- UGA1: null, systematic mutation set PMID:24721214
- UME1: null, systematic mutation set PMID:24721214
- URA8: null, systematic mutation set PMID:24721214
- URM1: null, systematic mutation set PMID:24721214
- VAM7: null, systematic mutation set PMID:24721214
- VBA4: null, systematic mutation set PMID:24721214
- VIK1: null, systematic mutation set PMID:24721214
- VMA11: null, systematic mutation set PMID:24721214
- VMA2: null, systematic mutation set PMID:24721214
- VMA7 (H(+)-transporting V1 sector ATPase subunit F): null, systematic mutation set PMID:24721214
- VMA8 (H(+)-transporting V1 sector ATPase subunit D): null, systematic mutation set PMID:24721214
- VPH2: null, systematic mutation set PMID:24721214
- VPS1 (dynamin-like GTPase VPS1): null, systematic mutation set PMID:24721214
- VPS16: null, systematic mutation set PMID:24721214
- VPS24: null, systematic mutation set PMID:24721214
- VPS25: null, systematic mutation set PMID:24721214
- VPS33: null, systematic mutation set PMID:24721214
- VPS41: null, systematic mutation set PMID:24721214
- VPS45: null, systematic mutation set PMID:24721214
- VPS8: null, systematic mutation set PMID:24721214
- VPS9: null, systematic mutation set PMID:24721214
- VVS1: null, systematic mutation set PMID:24721214
- WWM1: null, systematic mutation set PMID:24721214
- YBL044W: null, systematic mutation set PMID:24721214
- YBR144C: null, systematic mutation set PMID:24721214
- YDL026W: null, systematic mutation set PMID:24721214
- YDL032W: null, systematic mutation set PMID:24721214
- YDL068W: null, systematic mutation set PMID:24721214
- YDL172C: null, systematic mutation set PMID:24721214
- YDR114C (uncharacterized protein): null, systematic mutation set PMID:24721214
- YDR230W: null, systematic mutation set PMID:24721214
- YDR290W: null, systematic mutation set PMID:24721214
- YDR426C: null, systematic mutation set PMID:24721214
- YDR541C: null, systematic mutation set PMID:24721214
- YEA6: null, systematic mutation set PMID:24721214
- YEL045C: null, systematic mutation set PMID:24721214
- YER091C-A: null, systematic mutation set PMID:24721214
- YFR035C: null, systematic mutation set PMID:24721214
- YGL024W: null, systematic mutation set PMID:24721214
- YGL152C: null, systematic mutation set PMID:24721214
- YGR035C (uncharacterized protein): null, systematic mutation set PMID:24721214
- YGR219W: null, systematic mutation set PMID:24721214
- YHL005C: null, systematic mutation set PMID:24721214
- YHR007C-A: null, systematic mutation set PMID:24721214
- YJL070C: null, systematic mutation set PMID:24721214
- YJL175W: null, systematic mutation set PMID:24721214
- YJR114W: null, systematic mutation set PMID:24721214
- YKL169C: null, systematic mutation set PMID:24721214
- YKR032W: null, systematic mutation set PMID:24721214
- YLL047W: null, systematic mutation set PMID:24721214
- YLR030W (uncharacterized protein): null, systematic mutation set PMID:24721214
- YLR179C: null, systematic mutation set PMID:24721214
- YLR202C: null, systematic mutation set PMID:24721214
- YLR282C: null, systematic mutation set PMID:24721214
- YLR345W: null, systematic mutation set PMID:24721214
- YLR419W: null, systematic mutation set PMID:24721214
- YML009W-B: null, systematic mutation set PMID:24721214
- YML090W: null, systematic mutation set PMID:24721214
- YMR158W-B: null, systematic mutation set PMID:24721214
- YNL028W: null, systematic mutation set PMID:24721214
- YNL184C: null, systematic mutation set PMID:24721214
- YNL296W: null, systematic mutation set PMID:24721214
- YOL035C: null, systematic mutation set PMID:24721214
- YOL050C: null, systematic mutation set PMID:24721214
- YOL131W (uncharacterized protein): null, systematic mutation set PMID:24721214
- YOR186W: null, systematic mutation set PMID:24721214
- YOR366W: null, systematic mutation set PMID:24721214
- YPL182C: null, systematic mutation set PMID:24721214
- YPT11: null, systematic mutation set PMID:24721214
- YPT6: null, systematic mutation set PMID:24721214
- YPT7: null, systematic mutation set PMID:24721214
- YTA12: null, systematic mutation set PMID:24721214
